Factor: Taf7l (TATA-box binding protein associated factor 7 like)
Species: Mus musculus
Database: ChIP-Atlas target genes
Method: ChIP-seq peaks within 1 kb of the transcription start site, averaged over public experiments; at most 1,000 genes are listed

Genes ranked by mean peak score (1000):
Bkgd, Asmt, Mlst8, Pet117, Kat14, Sspn, Dlat, Etfa, Napepld, Sucla2, Calm1, Ubr5, Dnajc19, Vwa8, Iba57, Canx, Nabp1, Ndufa5, Asb15, Ndufc2, Ap1g1, Rps19, Klf10, Pdgfra, Cycs,
Fitm2, Acaa2, Hic2, Acyp2, Slc9a1, Ech1, Mtor, Hsd17b4, Pex3, Adat2, Ilf2, Trit1, Pla2g12a, Rps29, Pnrc1, Lmbr1, Pigm, Nsfl1c, Dnaja2, Pex11g, Klf11, Aldh9a1, Ppp2r2a, Taf5, Ccng2,
Smpd2, Ppil6, Akt2, Ccdc88a, Mlycd, Ilrun, Ubap1, Mtch2, Nr1h3, Utp14b, Acsl3, Stx16, Ndufa2, Ik, Ptpa, Crat, Chic2, Acadl, Mgat1, Coq3, Zbtb37, Hacl2, Tyw5, Maip1, Mtf2,
Me1, Rbm4b, Lrrc59, Lrp6, Gid4, Pdhb, Arl6ip1, Mpdu1, Cpsf4l, Lonp2, Cops6, Scaf1, Txndc15, Etfdh, 4930579G24Rik, Tmem216, Slc25a20, Oxsm, Ngly1, Tstd2, Ncbp1, Pcnx4, Kansl1, Cpsf1, Tmem245,
Kat7, Exd1, Chp1, Dyrk1b, Aox1, Timm22, Pus10, Mrps7, Gga3, Aqp7, Gabpa, Atp5pf, Slc25a46, Pym1, Nelfb, Elmod2, Tlcd3b, Zfand5, Zfp655, Bmp2k, Ctnnb1, Lmtk2, Hectd4, Ppp1r15b, Nr2c1,
Arl2, Gadd45gip1, Cep126, Aip, Stk11, Cat, Ephx2, Cela1, Csnk1g2, Syn2, Stat5a, Hspe1, Hspd1, Raly, Caprin1, Hcar1, Tmed5, Ccdc18, Qtrt2, Ccdc191, Slc25a34, Dgat1, Ten1, Pgm1, Acox1,
Zscan12, Tomm70a, Acsm5, Lgals3bp, Clec10a, Qdpr, Acadvl, Cdkn1a, Cant1, Ankrd40cl, Cnot1, Mrpl1, Srsf7, Knl1, Mynn, Mars1, Atxn10, Aars2, Ggnbp2, Stat1, Dnajc11, Zfyve21, Xrcc3, Heatr6, Lin52,
Eci2, Aldh6a1, Serpinb9, Necap1, Ptcd2, Mrps27, Acot7, Mapk6, Acads, Ptpn4, Zeb2, Mrpl39, Pcif1, 6820408C15Rik, Chuk, Crebrf, Rasa3, Glrx3, Dnaja3, Rps20, Trak1, Calcoco1, Naa50, Atp6v1a, Zscan26,
Setd4, Serpinb9d, Dennd4b, Stt3b, Ltc4s, Arl4a, Gsk3a, Thoc6, Nmt1, Hcfc1r1, Rtn4rl1, Tpgs1, Ubiad1, Ccnl2, Sgk2, Cblb, Zc3hc1, Dtd2, Tmem116, Erp29, Zswim6, Pan2, Mcu, Ubqln1, Smim10l1,
Ppdpf, Ube3b, Kctd10, Gcgr, Eef1ece2, Eef1akmt4, Alg3, Rchy1, Pfkfb1, Oasl1, Ankrd65, Pdcd6, Ccnl1, Ifrd1, Tob1, Tmcc3, Srsf4, Ak1, Prmt5, Tmed9, Pxmp4, Pnpla8, Lmln, Bnip3l, Ccdc80,
Acsl1, Dbi, 3110009E18Rik, Tmem80, Deaf1, Apol6, Tarbp2, Ddx5, Cep95, Dpy19l4, Abhd15, Stx18, Zfp326, Tmem140, Srp72, Mkln1, Chchd2, Ccdc57, Srebf1, Ap5s1, Txndc12, Btf3l4, Bpnt2, Ndufa6, Zcchc3,
Serhl, Nudt12, Atp5mc3, Dab2ip, Echdc1, Acadm, Rassf6, Eif3f, Cmpk1, Dedd, Sema4b, Edf1, Bphl, Hspa5, Tmem120a, Smim30, Slc25a25, Piezo1, Git2, Cox20, Dhx30, Anp32e, Mogat1, Becn1, Ulk2,
Nol7, Chka, Rptor, Wdr18, Tsc1, Pimreg, Ube2z, Asxl1, Agps, Tpt1, Eif5, Hnrnpm, Atxn2, Tcte3, Dynlt2a2, Dynlt2a3, Fus, Gtf3c3, Ermp1, Ehmt1, Aplp2, Eef2, Zfp768, Klhl7, Taf6,
Cnpy4, Cep120, Rnf187, Ttyh2, Utp3, Ndufs4, Sec24c, Slc18a1, Atp6v1b2, Rsph3a, Apoc3, Zfp386, Abhd10, Ermardl2, Mrpl44, Gtf3c5, P3h4, Fkbp10, Adck2, Fam204a, Psmd6, Calm2, Srp19, Rbm39, Dynlrb1,
Ppp4r3b, Opa1, Apc, Taf2, Mapkbp1, Gtf2b, Cluh, Ermardl1, Cast, Rnf6, Rbms1, Tmem182, Slc1a5, Cks2, Hace1, Atf4, Lnpep, Mdc1, Hcls1, Sde2, Pex16, Eci1, Wapl, Usp15, S100a13,
S100a1, Taf1d, Calr3, Wasf2, Coq8a, Trim66, Rpl27, Gm4925, Arl1, Rubcn, Fyttd1, Serpinb9f, Lctl, Matr3, Cdk12, Adrm1, Rc3h1, Etv3, Gstz1, Hbs1l, Akap7, Ppwd1, Cmip, Cenpk, Polr2h,
Clcn2, Qsox2, Ermard, Ptp4a2, Txnl4a, Nmnat1, Lzic, Kidins220, Naa12, Smarcc2, Pabpn1, Chrna2, Hsdl2, Zfp423, Chrac1, Atl2, Ndufaf4, Cltc, Rraga, Nelfcd, Mrap, Lgals12, Ipo9, Rrp15, Eral1,
Dnajb12, Btbd8, Mettl4, Cidec, Nfe2l1, Tubb4b, Crnkl1, Cfap61, Adipor2, Zfr, Arl15, Timm44, Letmd1, Arf4, Alad, 5730455P16Rik, Btbd19, Sugp1, Pcx, Mau2, Cavin1, Ubxn8, Phf5a, Aco2, Fah,
Cpt1b, Grcc10, Cog4, Ctnna3, Rps3a1, Marchf5, Cpeb3, Qrich1, Hacd2, 2010003K11Rik, Tsen15, Pspc1, Rbck1, Gmfb, Slc38a7, Taf4, C330018D20Rik, Bcl2l13, Uspl1, Snx1, Acsf2, Cdk14, Arhgap19, Megf9, Cox10,
Taf15, Ccnc, Ccer1, Gigyf2, Ccdc170, Tmco1, Narf, Nadk, Hadh, Pten, Intu, Ormdl3, Spaar, H4c8, Ganab, Med23, Haspin, Gcc2, Lta4h, Stk38, Sav1, Pex2, Clic4, Scarb2, Gbe1,
Cyth2, Syne3, Rsbn1l, Ndufc1, 2310057M21Rik, Taf3, Cdk5rap2, Usp21, Rnf220, Exoc2, Otulin, Vwa3a, Sf3b3, Psma6, Natd1, Slc72a1, Fbxo30, Dcp1b, Tmed7, Sppl2a, Eif1a, Pam16, Tbc1d14, Rhbdf1, Trappc8,
Nup133, Map3k12, Map2k5, Pbld2, Hnrnph3, Mrpl16, H2-DMa, Sack1a, Brd2, Aifm2, Mrps28, Trir, Rpl18a, Mllt10, Uck1, Pex19, Hspa9, Ubc, Tmem143, Syngr4, Nup85, Spryd7, Morc3, Ptgr2, Serpine1,
Rnf7, Serpinf1, Agbl5, Plcxd2, Clock, Sf3b1, Nfu1, Mapkap1, Slc35a4, Patl1, Mthfsl, Apbb3, H3c2, H2ac4, Cry2, Lemd3, Tnks, Acp2, Pelp1, Kif5b, Psmb2, Morn4, Rnf4, Mgst1, Sub1,
Ropn1l, Slc35a5, Galnt9, Atg3, Cyrib, Rgl1, Dctn4, Nr2f2, Naa60, Fam133b, Abl2, Shld1, Ebf1, Coq9, Ciapin1, Serpinb9g, Rnf17, Zfp672, Ier5, Mre11a, Ankrd49, Ikzf5, Acadsb, Vmn2r4, Slc35a3,
Drc8, Mob1a, Grpel2, Smg5, Msra, Ncbp3, Scoc, Nap1l4, Pgrmc1, Htt, Bltp3b, Ccnyl1, Zswim7, Ttc19, Ap2a2, Cebpb, Xtbd1, Pdss2, Hectd2, Acin1, Tmem217, Tbc1d22b, Ralgapa1, Dcaf10, Tti1,
Rprd1b, Tatdn3, Nsl1, Hemk2, Mkrn3, Polr1has, Polr1h, Ndufb10, Zcrb1, Pphln1, Slc25a10, Sbno1, Ppp1r7, Pask, Mettl9, Washc4, Pck1, Armc8, Parl, Tmem94, Ist1, Rere, Gga1, Uqcrc1, Sycp2,
Crem, Cbx5, Mlf2, Prkar1b, Dnaaf5, Tmbim4, Peli1, Fxyd1, Nrbf2, Senp1, Rab3gap1, Pfkm, Ndel1, Rnpc3, Eef2kmt, Azin1, Rdh14, Timm50, Wdr41, Nudt3, Arhgef40, Mthfs, Mcam, Rom1, Eml3,
Tbc1d7, Ranbp2, Mtg1, Mrps35, Mrpl9, Utp18, Mbtd1, Lmcd1, Ism1, Zranb2, Eif4a3, Rps21, Rab33b, Brpf3, Srp68, Mob4, Zhx1, Golga1, Dennd4a, Spout1, Ift70a1, Tmem97, Abr, Tex30, Map3k4,
Helb, Tesk1, Mapk1, Zswim3, Acot8, Nudt15, Gsto1, Elovl2, Mterf1a, Gabarapl1, Fam227b, Exosc8, Eno1, Dtwd1, Alg5, Prepl, Nus1, Myl4, Cdc27, Camkmt, Gm5617, Bdnf, Mmadhc, Arid1a, Ppp6r3,
Pip4p1, Lrch3, H2az1, Vps26a, Ubxn2b, Fra10ac1, Dcp1a, A530016L24Rik, Nrf1, Ints12, Gstcd, Aldh3b2, Ubn1, Rer1, Morn1, Mink1, Mesd, Glyr1, Ppp1r8, H3c6, Trip11, Fndc8, Asrgl1, Tnpo3, Rab10,
Pradc1, Pparg, Cct7, Atp5mc2, Zfp703, Mterf1b, Gls, Tusc3, Dennd6b, Alkbh3, 1700123O20Rik, Cdc37l1, Gpat3, Tubd1, Rps6kb1, Rnf19a, Gne, Wbp11, Rtf2, BC049715, Fsip2, Snapin, Edc4, Tob2, Snx13,
Tpgs2, Htra2, AW554918, Smoc1, Ino80d, Aldh3b3, Rnase4, Cep72, Ang, Sec62, Klhl9, Fam107b, Stk17b, Ncbp2, Ccdc43, Ncbp2as2, Ldb3, Gtf3c6, Enpp4, Trap1, Palld, Sec61a2, Lims1, Asxl2, Uqcrb,
Nup54, Ramacl, Faim, Upp1, Serpinb9e, H4c11, Spg11, Cox5a, Arhgap29, Smdt1, Rdh9, Casc3, Oga, Nipsnap2, Mycbp2, Adcy10, Abhd3, Uqcc2, Pbx2, Cavin2, Akap10, Nr2f6, Dtnbp1, Crebzf, Reep5,
Nme1, Hr, Eps15, Lamp1, Ywhaq, Hexim2, Entpd5, Rhbdd3, Ewsr1, Tasor, Prkag2, Mrps10, Mrpl21, Ighmbp2, Wdr7, Pomt1, Tmem170, Pcbp2, Gpatch8, Ppp5c, 1700102P08Rik, Zbtb40, Zfp784, Coa3, Cntd1,
Nt5dc1, Nup188, Ltbp3, Gatd1, Dolk, Eppk1, Zfp451, Rbm25, Prpf38b, Dip2b, Copz2, Trpc4ap, Trip4, Trp53rkb, Pcca, Zfp212, Rad54l2, Polr2a, Pla2g15, Mylip, Cep135, Btaf1, Ttc14, Tbkbp1, Sod3,
Jmjd1c, Prkar2a, Pick1, Ndufs7, Uchl5, Ro60, Echs1, Ufc1, Ttc17, Myl12a, Prpsap2, Dhrs9, Tjp1, Lnpk, Ddx20, Scap, Pnisr, Kctd18, Zc3h6, Tdg, Rsrc2, Kntc1, Ypel3, Ift70b, Oxnad1,
Mtpn, Dph3, Ddx41, Btbd7, Nek7, Usp47, Luzp1, Acbd3, Tsc22d3, Pwwp2a, Frg2f1, Foxj3, Med1, Dnajb3, Thoc7, Sil1, Nt5c3b, Klhl10, Emc7, Dnajb9, Ric8b, Slc39a1, Ufl1, Thoc2l, Nfat5,
Ncoa5, Denr, Vps13b, Pcmt1, Lpl, Lats1, Rsrc1, Fgf21, Epc1, Spata4, Haus1, Faiml, Atp5f1a, Dffb, Cep104, Brca2, Bola3, Zcchc4, Taf9, Rad17, Mphosph10, Mcee, Kat6a, Ak6, Atxn7l3b,
Dtx4, Chmp6, Nup153, Mtdh, Zfp638, Wdr43, Ubxn11, Tcp1, Rpain, Rfesd, Rbm12b1, Mrpl18, Nr2c2, B4galt7, Rnf38, Rbx1, Rabl3, Gtf2h3, Gtf2e1, Eif2b1, Ubl3, Srsf2, Mfsd11, Luc7l, Ssbp1,
Rab23, Ints6, Immt, Uqcc6, Pank2, Focad, Uhrf2, Tspan14, Szt2, Polg, Med8, Nck1, Hdhd3, Atosa, Ipo5, Rbm12b2, Erlin2, Uba2, Tmem237, Srsf5, Mettl25, Ccdc59, Tmem126b, Mterf4, Rexo5
